Organism: Mus musculus
Source: Mouse Genome Informatics, Mammalian Phenotype annotations of single-gene genotypes

Genes whose perturbation gives this phenotype (25):
- Nfatc2 (nuclear factor of activated T cells, cytoplasmic, calcineurin dependent 2): Nfatc2<tm1Srf>/Nfatc2<tm1Srf> PMID:14573689
- Ifng (interferon gamma): Ifng<tm1Ts>/Ifng<tm1Ts> PMID:9973424; Ifng<tm1Ts>/Ifng<tm1Ts> PMID:8892638
- Exph5 (exophilin 5): Exph5<tm1Tiz>/Exph5<tm1Tiz> PMID:32240120
- Mmp9 (matrix metallopeptidase 9): Mmp9<tm1Tvu>/Mmp9<tm1Tvu> PMID:14764732
- Rad50 (RAD50 double strand break repair protein): Rad50<tm4.1Flv>/Rad50<tm4.1Flv> PMID:23569250
- Cish (cytokine inducible SH2-containing protein): Cish<tm1.2Cdon>/Cish<tm1.2Cdon> PMID:23727894
- Atf3 (activating transcription factor 3): Atf3<tm1Dron>/Atf3<tm1Dron> PMID:18794337
- Retnla (resistin like alpha): Retnla<tm1Mer>/Retnla<tm1Mer> PMID:19349464
- Ccr4 (C-C motif chemokine receptor 4): Ccr4<tm1Pwr>/Ccr4<tm1Pwr> PMID:12154006
- Gpr84 (G protein-coupled receptor 84): Gpr84<tm1Lex>/Gpr84<tm1Lex> PMID:15993493
- Gpr34 (G protein-coupled receptor 34): Gpr34<tm1.1Shbg>/Gpr34<tm1.1Shbg> PMID:21097509
- Fyn (Fyn proto-oncogene, Src family tyrosine kinase): Fyn<tm1Rmp>/Fyn<tm1Rmp> PMID:11306441
- Mefv (Mediterranean fever): Mefv<tm5.1(MEFV)Chae>/Mefv<tm5.1(MEFV)Chae> PMID:21600797
- Il17b (interleukin 17B): Il17b<Gt(371C12)Cmhd>/Il17b<Gt(371C12)Cmhd> PMID:25888259
- Cd300lf (CD300 molecule like family member F): Cd300lf<tm1Toki>/Cd300lf<tm1Toki> PMID:23123064
- Tnfrsf21 (tumor necrosis factor receptor superfamily, member 21): Tnfrsf21<tm1Ddy>/Tnfrsf21<tm1Ddy> PMID:11485735
- Havcr1 (hepatitis A virus cellular receptor 1): Havcr1<tm1Vlcg>/Havcr1<tm1Vlcg> PMID:22144095
- Rgs16 (regulator of G-protein signaling 16): Rgs16<tm1.1Drue>/Rgs16<tm1.1Drue> PMID:22593615
- Socs4 (suppressor of cytokine signaling 4): Socs4<m1Nch>/Socs4<m1Nch> PMID:24809749
- Ctse (cathepsin E): Ctse<tm1Kjy>/Ctse<tm1Kjy> PMID:14769879
- Tslp (thymic stromal lymphopoietin): Tslp<tm1Sfz>/Tslp<tm1Sfz> PMID:23437132
- Flg (filaggrin): Flg<ft>/Flg<ft> PMID:19349982
- Hck (Hck proto-oncogene, Src family tyrosine kinase): Hck<tm1Ern>/Hck<tm1Ern> PMID:12208875
- Il4 (interleukin 4): Il4<tm2.1Kubo>/Il4<tm2.1Kubo> PMID:21131966
- Tnfsf13 (tumor necrosis factor (ligand) superfamily, member 13): Tnfsf13<tm1Pod>/Tnfsf13<tm1Pod> PMID:19016524

Phenotype: increased interleukin-5 secretion
increase in the production or release of a cytokine that promotes differentiation and activation of eosinophils; it also triggers activated B-cells to differentiate into immunoglobulin-secreting cells
Identifier: MP:0008702
Synonyms: increased B-cell growth factor-II secretion; increased BCGF-II secretion; increased eosinophil differentiation factor secretion; increased IL-5 secretion; increased IL5 secretion; increased T-cell replacing factor secretion
Parent terms: is a abnormal interleukin-5 secretion
